Organism: Bos taurus
Source: Gene Ontology annotations
Aspect: molecular function
Evidence codes: IBA biological aspect of ancestor; IEA electronic annotation; ISS sequence or structural similarity

Genes annotated directly (1):
- MVD: enables, IEA; ISS; IBA

GO term: diphosphomevalonate decarboxylase activity
Catalysis of the reaction: (R)-5-diphosphomevalonate + ATP = ADP + CO2 + H+ + isopentenyl diphosphate + phosphate.
Identifier: GO:0004163
Parent terms: is a carboxy-lyase activity
